# N4BP2L2

Organism: Homo sapiens
Source: miEAA, miRTarBase mature

microRNAs (42):
- hsa-miR-552-3p
- hsa-miR-93-5p
- hsa-miR-449b-3p
- hsa-miR-7151-3p
- hsa-miR-3149
- hsa-miR-302b-3p
- hsa-miR-520c-3p
- hsa-miR-373-3p
- hsa-miR-5089-5p
- hsa-miR-520e-3p
- hsa-miR-520b-3p
- hsa-miR-3152-3p
- hsa-miR-302c-3p
- hsa-miR-302d-3p
- hsa-miR-302e
- hsa-miR-6504-3p
- hsa-miR-150-5p
- hsa-miR-500b-3p
- hsa-miR-372-3p
- hsa-miR-20b-5p
- hsa-miR-4694-5p
- hsa-miR-4731-5p
- hsa-miR-526b-3p
- hsa-miR-17-5p
- hsa-miR-484
- hsa-miR-520a-3p
- hsa-miR-512-3p
- hsa-miR-20a-5p
- hsa-miR-455-3p
- hsa-miR-302a-3p
- hsa-miR-619-5p
- hsa-miR-6506-5p
- hsa-miR-520g-3p
- hsa-miR-519d-3p
- hsa-miR-520d-3p
- hsa-miR-3934-5p
- hsa-miR-5589-5p
- hsa-miR-106a-5p
- hsa-miR-520h
- hsa-miR-29a-5p
- hsa-miR-186-3p
- hsa-miR-106b-5p
